# ELF5 (E74 like ETS transcription factor 5)

Organism: Homo sapiens
Source: RegNetwork

Targets (3):
RPS15A, SIRT6, UBQLN4
